# Renal Tubular Injury

Organism: Homo sapiens
Source: Harmonizome dataset DisGeNET Gene-Disease Associations
Set type: disease
Association: gene-disease associations curated from genetic association studies
Measurement: genetic association by data aggregation from genome-wide association and other genetic association studies

Genes (35):
- EPO (erythropoietin)
- SLC5A2 (solute carrier family 5 member 2)
- LAMP2 (lysosome associated membrane protein 2)
- PYCARD (PYD and CARD domain containing)
- NLRP3 (NLR family pyrin domain containing 3)
- XDH (xanthine dehydrogenase)
- PNPLA3 (patatin like domain 3, 1-acylglycerol-3-phosphate O-acyltransferase)
- HAVCR1 (hepatitis A virus cellular receptor 1)
- LRG1 (leucine rich alpha-2-glycoprotein 1)
- WNT4 (Wnt family member 4)
- MMP7 (matrix metallopeptidase 7)
- RAPGEF5 (Rap guanine nucleotide exchange factor 5)
- OGA (O-GlcNAcase)
- NBAS (NBAS subunit of NRZ tethering complex)
- GABPA (GA binding protein transcription factor subunit alpha)
- IL22 (interleukin 22)
- SIRT1 (sirtuin 1)
- VASH1 (vasohibin 1)
- VNN1 (vanin 1)
- FABP1 (fatty acid binding protein 1)
- KL (klotho)
- MIOX (myo-inositol oxygenase)
- NFE2L2 (NFE2 like bZIP transcription factor 2)
- IL1B (interleukin 1 beta)
- CD36 (CD36 molecule (CD36 blood group))
- TGFB1 (transforming growth factor beta 1)
- SCN7A (sodium voltage-gated channel alpha subunit 7)
- LCN2 (lipocalin 2)
- NAGLU (N-acetyl-alpha-glucosaminidase)
- STS (steroid sulfatase)
- GCG (glucagon)
- KNG1 (kininogen 1)
- CST3 (cystatin C)
- ALB (albumin)
- CASP1 (caspase 1)

Link: https://www.disgenet.org/browser/0/1/0/C4324374
